GOBP_MONOATOMIC_CATION_TRANSPORT
Homo sapiens, MSigDB 2026.2.Hs, GO biological process

monoatomic cation transport

Exact source: GO:0006812

Members (1006):
ABCB6, ABCB7, ABCB8, ABCC5, ABCC8, ABCC9, ACTN2, ACTN4, ADAM23, ADCYAP1R1, ADORA1, ADORA2A, ADRA2A, AFG3L2, AGT, AHCYL1, AKAP5, AKAP6, AKAP7, AMIGO1, ANK2, ANK3, ANO1, ANO10, ANO6,
ANO9, ANXA6, AP3D1, APLNR, APP, AQP1, ARHGAP1, ASIC1, ASIC2, ASIC3, ASIC4, ASIC5, ASPH, ATF4, ATOX1, ATP10D, ATP12A, ATP13A1, ATP13A2, ATP13A3, ATP13A4, ATP13A5, ATP1A1, ATP1A2, ATP1A3,
ATP1A4, ATP1B1, ATP1B2, ATP1B3, ATP1B4, ATP2A1, ATP2A2, ATP2A3, ATP2B1, ATP2B2, ATP2B3, ATP2B4, ATP2C1, ATP2C2, ATP4A, ATP4B, ATP5F1A, ATP5F1B, ATP5MC1, ATP5MC2, ATP5MC3, ATP5ME, ATP5MF, ATP5MG, ATP5MGL,
ATP5PB, ATP5PD, ATP5PF, ATP5PO, ATP6AP1, ATP6AP2, ATP6V0A1, ATP6V0A2, ATP6V0A4, ATP6V0B, ATP6V0C, ATP6V0D1, ATP6V0D2, ATP6V0E1, ATP6V0E2, ATP6V1A, ATP6V1B1, ATP6V1B2, ATP6V1C1, ATP6V1C2, ATP6V1D, ATP6V1E1, ATP6V1E2, ATP6V1F, ATP6V1G1,
ATP6V1G2, ATP6V1G3, ATP6V1H, ATP7A, ATP7B, ATP8A1, ATPSCKMT, B2M, BCL2, BDKRB1, BEST2, BIN1, BPIFA1, CACHD1, CACNA1A, CACNA1B, CACNA1C, CACNA1D, CACNA1E, CACNA1F, CACNA1G, CACNA1H, CACNA1I, CACNA1S, CACNA2D1,
CACNA2D2, CACNA2D3, CACNA2D4, CACNB1, CACNB2, CACNB3, CACNB4, CACNG1, CACNG2, CACNG3, CACNG4, CACNG5, CACNG6, CACNG7, CACNG8, CALCA, CALCRL, CALHM1, CALHM2, CALHM3, CALHM4, CALHM5, CALHM6, CALM1, CALM2,
CALM3, CALML3, CAMK2A, CAMK2B, CAMK2D, CAMK2G, CAPN3, CASQ1, CASQ2, CASR, CATSPER1, CATSPER2, CATSPER3, CATSPER4, CAV1, CAV3, CBARP, CCDC51, CCL19, CCL2, CCL21, CCL3, CCL4, CCL5, CCL8,
CCR1, CCR5, CCR7, CCT8L2, CD19, CD4, CD63, CD84, CDH23, CEMIP, CHERP, CHP1, CHRFAM7A, CHRNA1, CHRNA10, CHRNA2, CHRNA3, CHRNA4, CHRNA5, CHRNA6, CHRNA7, CHRNA9, CHRNB1, CHRNB2, CHRNB3,
CHRNB4, CHRND, CHRNE, CHRNG, CLCN3, CLCN7, CLCNKB, CLDN16, CLIC2, CLTC, CNGA1, CNGA2, CNGA3, CNGA4, CNGB1, CNGB3, CNKSR3, CNNM2, CNNM4, COMMD1, COMMD3, COX4I1, COX5A, COX5B, COX6B1,
COX7A1, COX7A2L, COX7B, COX8A, COXFA4, CRACR2A, CRACR2B, CREB3, CRHR1, CSN2, CTNNB1, CTNS, CTSS, CUL5, CUTC, CX3CL1, CXCL10, CXCL11, CXCL12, CXCL9, CXCR3, CYBRD1, CYC1, CYP27B1, DDIT3,
DHRS7C, DIAPH1, DLG1, DMAC2L, DMD, DMXL2, DNM2, DPP10, DPP6, DRD1, DRD2, EDN1, EDNRA, EDNRB, EFHB, EGF, EPB41, EPO, EPPIN, ERO1A, F2, F2R, F2RL3, FAIM2, FASLG,
FCRL3, FFAR1, FGF12, FGF13, FGF2, FHL1, FKBP1A, FKBP1B, FKBP1C, FLNA, FLVCR1, FLVCR2, FMR1, FTH1, FTH1P19, FTHL17, FTL, FTMT, FXYD1, FXYD2, FXYD3, FXYD4, FXYD5, FXYD6, FXYD6P3,
FXYD7, FYN, G6PD, GAS6, GCG, GCK, GHITM, GJA5, GNAI2, GNB2, GP1BA, GP1BB, GP5, GP9, GPD1L, GPER1, GPM6A, GPR35, GRAMD2A, GRIA2, GRIN1, GRIN2A, GRIN2B, GRIN2C, GRIN2D,
GRIN3A, GRIN3B, GRINA, GRM6, GRM7, GSTM2, GSTO1, HAMP, HCN1, HCN2, HCN3, HCN4, HCRT, HEPH, HES1, HFE, HOMER1, HOMER2, HOMER3, HPN, HPX, HRC, HSPA9, HTR2A, HTR2B,
HTR2C, HTR3A, HTR3B, HTR3C, HTR3D, HTR3E, HVCN1, IBTK, IFNG, IL13, INPP5K, ISCU, ISL1, ITGAV, ITGB3, ITPR1, ITPR2, ITPR3, JPH1, JPH2, JPH3, JPH4, KCNA1, KCNA10, KCNA2,
KCNA3, KCNA4, KCNA5, KCNA6, KCNA7, KCNAB1, KCNAB2, KCNAB3, KCNB1, KCNB2, KCNC1, KCNC2, KCNC3, KCNC4, KCND1, KCND2, KCND3, KCNE1, KCNE2, KCNE3, KCNE4, KCNE5, KCNF1, KCNG1, KCNG2,
KCNG3, KCNG4, KCNH1, KCNH2, KCNH3, KCNH4, KCNH5, KCNH6, KCNH7, KCNH8, KCNIP1, KCNIP2, KCNIP3, KCNIP4, KCNJ1, KCNJ10, KCNJ11, KCNJ12, KCNJ13, KCNJ14, KCNJ15, KCNJ16, KCNJ18, KCNJ2, KCNJ3,
KCNJ4, KCNJ5, KCNJ6, KCNJ8, KCNJ9, KCNK1, KCNK10, KCNK12, KCNK13, KCNK15, KCNK16, KCNK17, KCNK18, KCNK2, KCNK3, KCNK4, KCNK5, KCNK6, KCNK7, KCNK9, KCNMA1, KCNMB1, KCNMB2, KCNMB3, KCNMB4,
KCNN1, KCNN2, KCNN3, KCNN4, KCNQ1, KCNQ2, KCNQ3, KCNQ4, KCNQ5, KCNRG, KCNS1, KCNS2, KCNS3, KCNT1, KCNT2, KCNU1, KCNV1, KCNV2, KIF5B, KISS1R, KLHL3, LACRT, LCK, LCN2, LETM1,
LETM2, LGALS3, LGI1, LILRA2, LILRA5, LILRB1, LILRB2, LMTK2, LPAR3, LRP2, LRRC26, LRRC38, LRRC52, LRRC55, LTF, LYN, MAGED2, MAGT1, MAIP1, MCHR1, MCOLN1, MCOLN2, MCOLN3, MCU, MCUB,
MCUR1, MELTF, MICU1, MICU2, MICU3, MIR1-1, MIR103A1, MIR133A1, MIR192, MIR200C, MIR208A, MIR208B, MIR21, MIR210, MIR212, MIR24-1, MIR26A1, MIR29B1, MIR30D, MIR328, MIR34A, MIR424, MIR448, MIR499A, MIR93,
MMGT1, MMP9, MRLN, MRS2, MS4A1, MT-ATP6, MT-ATP8, MT-CO1, MT-CO2, MT-CO3, MT-CYB, MT-ND1, MT-ND2, MT-ND3, MT-ND4, MT-ND4L, MT-ND5, MT-ND6, MT3, MTCO2P12, MYLK, NALCN, NALF1, NCS1, NDFIP1,
NDFIP2, NDUFA1, NDUFA10, NDUFA12, NDUFA2, NDUFA3, NDUFA5, NDUFA6, NDUFA7, NDUFA8, NDUFA9, NDUFB1, NDUFB10, NDUFB2, NDUFB3, NDUFB4, NDUFB5, NDUFB6, NDUFB7, NDUFB8, NDUFB9, NDUFC1, NDUFC2, NDUFS1, NDUFS2,
NDUFS3, NDUFS4, NDUFS5, NDUFS6, NDUFS7, NDUFS8, NDUFV1, NDUFV2, NDUFV3, NEDD4, NEDD4L, NEK4, NIPA1, NIPA2, NIPAL1, NIPAL2, NIPAL3, NIPAL4, NIPSNAP2, NKAIN1, NKAIN2, NKAIN3, NKAIN4, NKX2-5, NNT,
NOL3, NOS1, NOS1AP, NOX5, NPPA, NPSR1, NRBP1, NRBP2, NTSR1, OPRD1, OPRK1, OPRM1, ORAI1, ORAI2, ORAI3, OSR1, OTOP1, OTOP2, OTOP3, OXSR1, P2RX1, P2RX2, P2RX3, P2RX4, P2RX5,
P2RX6, P2RX7, P2RY6, PACSIN3, PANX1, PANX2, PANX3, PCSK9, PDE4B, PDE4D, PDGFB, PDGFRB, PDPK1, PER1, PGRMC2, PIEZO1, PIEZO2, PKD1, PKD1L1, PKD1L2, PKD1L3, PKD2, PKD2L1, PKD2L2, PKDREJ,
PKP2, PLA2G1B, PLCB1, PLCB2, PLCB3, PLCB4, PLCE1, PLCG1, PLCG2, PLCH1, PLCH2, PLCL1, PLCL2, PLN, PLPP4, PML, PMPCB, PPP3CA, PPP3CB, PPP3CC, PPP3R1, PPP3R2, PRKACA, PRKCE, PRNP,
PRSS8, PSEN1, PSEN2, PTK2B, PTPN3, PTPRC, RAB11B, RAMP1, RAMP2, RAMP3, RANGRF, REP15, RGS4, RGS9, RNASEK, ROMO1, RYR1, RYR2, RYR3, SARAF, SCARA5, SCN10A, SCN11A, SCN1A, SCN1B,
SCN2A, SCN2B, SCN3A, SCN3B, SCN4A, SCN4B, SCN5A, SCN7A, SCN8A, SCN9A, SCNN1A, SCNN1B, SCNN1D, SCNN1G, SEC61A1, SELENON, SEMG1, SESTD1, SGK1, SHROOM2, SIK1, SLC11A1, SLC11A2, SLC12A1, SLC12A2,
SLC12A3, SLC12A4, SLC12A5, SLC12A6, SLC12A7, SLC12A8, SLC12A9, SLC13A1, SLC13A2, SLC13A3, SLC13A4, SLC13A5, SLC15A1, SLC15A2, SLC15A3, SLC15A4, SLC16A1, SLC17A1, SLC17A2, SLC17A3, SLC17A4, SLC17A5, SLC17A6, SLC17A7, SLC17A8,
SLC18A1, SLC18A2, SLC18A3, SLC18B1, SLC1A1, SLC1A3, SLC20A1, SLC20A2, SLC22A17, SLC23A1, SLC24A1, SLC24A2, SLC24A3, SLC24A4, SLC24A5, SLC25A11, SLC25A12, SLC25A13, SLC25A14, SLC25A18, SLC25A22, SLC25A23, SLC25A27, SLC25A28, SLC25A3,
SLC25A37, SLC25A4, SLC25A5, SLC26A11, SLC28A3, SLC29A4, SLC2A10, SLC2A9, SLC30A1, SLC30A10, SLC30A2, SLC30A3, SLC30A4, SLC30A5, SLC30A6, SLC30A7, SLC30A8, SLC30A9, SLC31A1, SLC31A2, SLC32A1, SLC34A1, SLC34A2, SLC34A3, SLC35G1,
SLC36A1, SLC36A2, SLC36A3, SLC38A1, SLC38A2, SLC38A4, SLC38A5, SLC38A7, SLC39A1, SLC39A10, SLC39A11, SLC39A12, SLC39A13, SLC39A14, SLC39A2, SLC39A3, SLC39A4, SLC39A5, SLC39A6, SLC39A7, SLC39A8, SLC39A9, SLC3A2, SLC40A1, SLC41A1,
SLC41A2, SLC41A3, SLC46A1, SLC46A3, SLC47A1, SLC47A2, SLC48A1, SLC4A10, SLC4A11, SLC4A4, SLC4A5, SLC4A7, SLC4A8, SLC4A9, SLC5A1, SLC5A10, SLC5A11, SLC5A12, SLC5A2, SLC5A3, SLC5A4, SLC5A5, SLC5A6, SLC5A8, SLC5A9,
SLC60A2, SLC6A1, SLC6A11, SLC6A12, SLC6A13, SLC6A14, SLC6A15, SLC6A16, SLC6A17, SLC6A18, SLC6A19, SLC6A2, SLC6A20, SLC6A3, SLC6A4, SLC6A5, SLC6A6, SLC6A7, SLC6A8, SLC6A9, SLC7A1, SLC7A11, SLC8A1, SLC8A2, SLC8A3,
SLC8B1, SLC9A1, SLC9A2, SLC9A3, SLC9A4, SLC9A5, SLC9A6, SLC9A7, SLC9A8, SLC9A9, SLC9B1, SLC9B1P1, SLC9B2, SLC9C1, SLC9C2, SLC9D1, SLMAP, SLN, SMDT1, SNAP25, SNCA, SNTA1, SPG7, SPHK2, SPTBN4,
SRI, SRL, STAC, STAC2, STAC3, STC1, STEAP2, STEAP3, STEAP4, STIM1, STIM2, STIMATE, STING1, STK39, STRIT1, SUMO1, SURF1, TCIRG1, TESC, TF, TFR2, TFRC, TGFB1, THY1, TLR9,
TMBIM1, TMBIM4, TMBIM6, TMC1, TMC2, TMCO1, TMEM109, TMEM150C, TMEM163, TMEM165, TMEM175, TMEM37, TMEM38A, TMEM38B, TMEM43, TMEM63A, TMEM63B, TMEM63C, TMEM65, TMEM94, TMX1, TOR2A, TPCN1, TPCN2, TPT1,
TRDN, TREM2, TRPA1, TRPC1, TRPC3, TRPC4, TRPC4AP, TRPC5, TRPC6, TRPC7, TRPM1, TRPM2, TRPM3, TRPM4, TRPM5, TRPM6, TRPM7, TRPM8, TRPV1, TRPV2, TRPV3, TRPV4, TRPV5, TRPV6, TSPAN18,
TSPO, TTYH1, TUSC3, UBASH3B, UBQLN1, UBR3, UCN, UCP1, UCP2, UCP3, UNC79, UNC80, UQCR10, UQCRC1, UQCRFS1, UQCRFS1P1, UQCRH, UTRN, VDAC1, WFS1, WNK1, WNK2, WNK3, WNK4, WNT3A,
WWP2, XCL1, YWHAE, YWHAH, ZACN, ZDHHC13
